# Signaling by SCF-KIT

Organism: Rattus norvegicus
Source: Reactome, Enrichment Map gene sets
Note: members projected from human orthologs

Genes (40):
Kit, Vav1, Grb7, Fyn, Nras, Stat5a, Jak2, Cma1, Ptpn6, Pik3r3, Hras, Yes1, Grap2, Chek1, Pik3ca, Rac1, Kitlg, Stat3, Fer, Ptpru, Sos1, Pik3r2, Prkca, Gab2, Ptpn11,
Mmp9, Grb2, Grb10, Lyn, Tec, Stat5b, Grap, Pik3r1, Src, Cbl, Kras, Lck, Stat1, Sh2b2, Fes

Identifier: 10185141
